Set: erp29
Organism: Homo sapiens
Source: Harmonizome dataset GeneRIF Biological Term Annotations
Set type: biological term
Association: gene-biological term associations from literature-supported statements describing functions of genes
Measurement: association by literature curation
endoplasmic reticulum protein 29. This gene encodes a reticuloplasmin, a protein which resides in the lumen of the endoplasmic reticulum (ER). The protein shows sequence similarity to the protein disulfide isomerase family. However, it lacks the thioredoxin motif characteristic of this family, suggesting that this protein does not function as a disulfide isomerase. The protein dimerizes and is thought to play a role in the processing of secretory proteins within the ER. Alternative splicing results in multiple transcript variants encoding different isoforms. [provided by RefSeq, Jul 2008] (NCBI Entrez Gene Database, 10961)

Genes (9):
- CFTR (CF transmembrane conductance regulator)
- EIF2AK3 (eukaryotic translation initiation factor 2 alpha kinase 3)
- ERP29 (endoplasmic reticulum protein 29)
- GJA1 (gap junction protein alpha 1)
- MAPK14 (mitogen-activated protein kinase 14)
- MPO (myeloperoxidase)
- PRDX6 (peroxiredoxin 6)
- S1PR1 (sphingosine-1-phosphate receptor 1)
- XBP1 (X-box binding protein 1)
